MPO Gene-Phenotype Associations
Organism: Mus musculus (genes given as human orthologs)
Source: Harmonizome
observed phenotypes of transgenic mice collected from mouse phenotyping studies

KLF3, PLCE1 (pulmonary valve regurgitation)
GATA5 (abnormal clitoral bone morphology; any structural anomaly of the ossified region of endochondral and membranous bone located in the clitoris of most mammals except humans;it is homologous to the penile bone (aka as baculum, penis bone or os penis) in male mammals (Mammalian Phenotype Ontology, MP_0011849))
FGF10, FGFR2, IFT88 (absent pulmonary artery; A congenital defect with aplasia (absence) of one of the right or left pulmonary artery. (Human Phenotype Ontology, HP_0004960))
GPR143, HPS1, LYST, SLC24A5 (abnormal ciliary body pigmentation; anomalous coloring of the thickened portion of the vascular tunic, which lies between the choroid and the iris (Mammalian Phenotype Ontology, MP_0005101))
ARCN1, GABRB3 (abnormal cerebellum vermis lobule vii morphology; In rodents, vermis lobule VII is a single structure. In humans, it is cleft by the horizontal fissure into distinct folium (VIIa) and tuber (VIIb) lobules. (Mammalian Phenotype Ontology, MP_0009995))
ASZ1, MAEL, MOV10L1, PLD6, TDRD9 (abnormal dna methylation during gametogenesis; any anomaly of the covalent transfer of a methyl group to C-5 of cytosine during gamete generation, when DNA methylation patterns are established (Mammalian Phenotype Ontology, MP_0008878))
KEL (decreased erythrocyte potassium level; decrease in the amount in red blood cells of potassium (Mammalian Phenotype Ontology, MP_0012370))
PON3 (abnormal glutathione level; anomaly in the amount of a tripeptide compound consisting of glutamic acid attached via its side chain to the N-terminus of cysteinylglycine (Mammalian Phenotype Ontology, MP_0012603))
IRAG1, NOS1 (gastric hypertrophy; Hypertrophy of the stomach. (Human Phenotype Ontology, HP_0005207))
FOXP1, HHEX, HSPG2 (conotruncal ridge hyperplasia; overdevelopment or increased size of the pair of spiral mesenchymal swellings in the primordial ventricular outflow tract, that eventually fuse to form the conotruncal septum, dividing the subvalvular outflow tract and contributing to the membranous interventricular septum (Mammalian Phenotype Ontology, MP_0010588))
ATP7A, COL1A1, EDA, EFEMP1, PRLR, VEGFA (coarse hair; Hair shafts are rough in texture. (Human Phenotype Ontology, HP_0002208))
CYP26A1, ERBB3, MEGF8, SEMA3A (abnormal ophthalmic nerve morphology; any structural anomaly of the sensory nerve subdivision of the trigeminal nerve that transmits sensory information from the orbit and its contents, the nasal cavity and the skin of the nose and forehead (Mammalian Phenotype Ontology, MP_0009798))
SUMO1 (oblique facial cleft)
HPX (increased circulating haptoglobin level; increased amount in the blood of any of haptoglobin, a protein that binds free hemoglobin (Hb) released from erythrocytes with high affinity and thereby inhibits its oxidative activity (Mammalian Phenotype Ontology, MP_0012666))
PRRX1 (short malleus manubrium; reduced length of the handle of the malleus (Mammalian Phenotype Ontology, MP_0008375))
IL7, NFKB1 (small inguinal lymph nodes; reduced size of the lymph nodes located in the groin area (Mammalian Phenotype Ontology, MP_0009624))
PURA (abnormal hippocampus stratum lacunosum morphology)
NPC1 (abnormal plasma membrane sphingolipid content; altered amounts of the phospholipids found especially in, but not limited to, the cell membrane of nerve tissue that yield sphingosine, choline, a fatty acid, and phosphoric acid upon hydrolysis (Mammalian Phenotype Ontology, MP_0009587))
CHST14, EGR2, ITGA7, PMP22, PTPN11 (abnormal schwann cell physiology; any functional anomaly of the cells which form the insulating myelin sheaths of peripheral axons (Mammalian Phenotype Ontology, MP_0011904))
BMAL1, FGA, FGG, HRG, PLG, PRF1 (abnormal circulating fibrinogen level; deviation from the normal levels in the blood of a globulin that is converted into fibrin by the action of thrombin in the presence of ionized calcium to produce coagulation of the blood (Mammalian Phenotype Ontology, MP_0010213))
ABCA3, FSTL1, NR3C1, PTHLH, SNX5, WNT7B (decreased type i pneumocyte number; reduced number of the flattened, branched squamous cells that covers more than 98 percent of the alveolar surface, and have thin (50-100 nm) cytoplasmic extensions to form the air-blood barrier essential for normal gas exchange (Mammalian Phenotype Ontology, MP_0010816))
ASPM, WIPF3 (small sperm head; reduced size of the head segment of the sperm cell (Mammalian Phenotype Ontology, MP_0009235))
BPTF (absent distal visceral endoderm; absence of the precursors of the anterior visceral endoderm that arises at the distal tip of the embryo (Mammalian Phenotype Ontology, MP_0012161))
TBX1 (abnormal pharyngeal muscle morphology; any structural anomaly of any of the muscles of the pharynx, the inferior, middle and superior constrictors, salpingopharyngeus, and stylopharyngeus (Mammalian Phenotype Ontology, MP_0002253))
BCL2, BECN1, TP53 (increased follicular lymphoma incidence; higher than normal incidence of malignant lymphoma arising from lymphoid follicular B cells which may be small or large (Mammalian Phenotype Ontology, MP_0009317))
ALDH1A2, FSTL1, HOXA5, NKX2-1, WNT5A (decreased tracheal cartilage ring number; less than the 16-20 incomplete rings of hyaline cartilage forming the skeleton of the trachea (Mammalian Phenotype Ontology, MP_0004551))
ANKH (abnormal cementum morphology; any strucutral anomaly in the bonelike rigid connective tissue covering the root of a tooth (Mammalian Phenotype Ontology, MP_0003933))
AGFG1, DPY19L2, PPP1CC (absent sperm mitochondrial sheath; absence of the tightly packed helical sheath of ATP-producing mitochondria, normally found in the midpiece of the sperm flagellum (Mammalian Phenotype Ontology, MP_0009833))
HOXA5, LOX, NKX2-1 (abnormal branching involved in respiratory bronchiole morphogenesis; anomaly in the process in which the branched structure of the respiratory bronchioles are generated (Mammalian Phenotype Ontology, MP_0011033))
RAB27A (abnormal harderian gland pigmentation; any anomaly in the coloring of the sebaceous gland located behind the eyeball in the orbit that excretes fluid that facilitates movement of the third eyelid, due to changes in the amount, shape, or distribution of cells producing pigment (Mammalian Phenotype Ontology, MP_0003798))
